Organism: Homo sapiens
Source: Harmonizome dataset TargetScan Predicted Nonconserved microRNA Targets
Set type: microRNA
Association: target gene-microRNA associations predicted using nonconserved miRNA seed sequences
Measurement: association by computational motif search

Genes (584):
IMPG2, ENOX1, SGK1, ZKSCAN3, MEIOB, ATF2, PTGER3, KCNB1, ALDH16A1, RNF144A, IQGAP2, TFAM, GPM6B, H2BC12, ZNF182, KCNJ2, RSBN1, GMNN, HDX, STK10, WASHC4, KRTAP24-1, ABCE1, CREG1, PLSCR4,
SMIM20, CD46, NR2E3, LOC554223, DHFR2, TNN, SYNE2, HARS2, ZNF519, VMA21, KLF3, RRAGD, C19orf73, HSD17B7, RASGRP1, CREG2, FBXO47, DNAI4, HMGCL, TBC1D21, ENOPH1, SCN3B, BACE2, TAFA1, MIF4GD,
UQCRQ, EXOC6, CHD1, DHFR, ESF1, NLRP9, SPIB, USP44, GTF2H1, COL14A1, MRGPRX2, PRH2, TMEM33, CEP19, FAM13A, RYK, ASH2L, ABCC5, INSR, MRPS27, MRPS25, ODF2, THAP12, SF3A1, ADAMTS13,
ITIH5, CXCR6, EIF2A, SULT4A1, SMAD1, DNAJB12, COX7C, OAS2, TMEM209, PTPRO, PCTP, MUC12, SEPTIN7, NDP, ACSBG1, RAP2A, RELA, ARMC5, SDR16C5, ZXDB, QSER1, NFYB, WWP2, FAM90A1, GNB5,
AP2B1, ADA2, SCARF1, BARHL2, RARRES1, PHKA2, RNF157, PBX1, ZNF2, PRDM1, DUXA, MPP3, SLC13A5, LDHA, PDZD7, SLC26A11, DPH6, CCDC9, GOLT1B, ZNF671, MYOZ3, IFT52, CD1D, ZNF691, ICAM4,
SFMBT2, OLR1, C1orf141, TMEM87B, IPO7, AHSA2P, SLC26A5, CFAP77, OPALIN, SEC14L5, NODAL, PATE4, EEIG2, CDPF1, C14orf119, RASGRP4, VPS35L, GUCY2C, RAB39A, CCL1, EAF1, VWA3A, PRLR, GCOM1, FAM90A7,
CELF1, ST3GAL6, TSEN34, ZNF681, KBTBD3, DOCK8, DPYD, SNX8, CD84, ZNF512, ACOT11, VAC14, GPLD1, ARHGAP11A, TRIM26, NOTCH4, ZNF333, PPP2R5A, CDC73, JAK3, SLC39A14, GTF3C1, DDX46, TGIF2, MTNAP1,
UBE2G2, RNF40, RAMP1, GBP6, DEPP1, DRC3, KLHL5, SLC41A1, RGPD3, FXYD6, FBXL4, IFFO2, UPK1A, ZNF300, DCUN1D5, C4orf46, STK39, MINPP1, KCTD10, COX18, GPC1, MON2, ANKDD1A, TBC1D22B, TUBD1,
CWC25, CCNI2, ANKRD10, UBR5, KIF1C, PCNX1, USP46, ZNF469, ZNF559-ZNF177, UBXN6, RALGDS, CD209, POU2AF1, PRRT2, SRRM4, GTF3C5, KDM3A, LRRTM2, UCK1, ILDR2, SEMA6D, BAX, UTP15, ZNF177, CSRNP1,
PPP1R15B, SERPINA4, GPR132, STYK1, BRCC3, HIP1R, GCC2, RPS26, ENDOU, MAP3K13, KMT5B, KLHL4, LRRC20, MAN1A1, AIRE, PUDP, ADRA2B, GALC, MDC1, CFHR5, GOLPH3L, WNT4, XPNPEP2, SH3GL3, ELN,
CEP43, ARSI, TSEN54, CCNF, DENND11, MYD88, RASEF, TUBB4A, EVC, GALNT14, PEF1, STRA6, MKLN1, SNX6, CASTOR1, EHBP1, FSCN1, ARHGEF4, PLPBP, RAX, NFASC, SAMD12, RAMP3, PRELID2, SP3,
PCDH11X, GUCA1B, NBPF11, CD93, RGPD6, C3orf38, SLC5A8, ANKHD1, RGPD8, ADD2, CTR9, PAK5, TRIAP1, SRC, TSPAN5, CYB5D1, RGPD4, ZNF704, MAB21L2, PAQR5, ZDHHC3, UBA6, KIF4A, SETD5, TYRO3,
KIF4B, GNPAT, RIOK2, RGPD5, ARFGEF1, TTC33, H3-3B, TMEM132B, LYL1, ZNF649, DROSHA, CDC14A, CHLSN, NMD3, ZNF471, POC1B, SEM1, TPCN1, CARD14, FGD5, SIRPA, PIP4P2, TRPV3, IGSF3, CD300LB,
SAP30L, RSPO2, PACS2, PXDC1, DAZAP2, VPS18, LRRC2, NDUFAF4, SCN5A, HNRNPDL, GCK, TOM1L2, NBPF15, NHS, XYLB, VGLL3, TSHR, CLDN18, LYRM9, PDSS2, SPATA6, ZNF280C, PLA2G15, FBXW11, ZNF568,
SLC22A4, CALCR, COL6A6, C10orf67, CYP3A4, TBXA2R, TSPAN15, CYP1A1, HAGHL, CCDC9B, SLC37A2, SLC25A24, SLCO2A1, EPB41L3, FCGR3A, ADI1, SLC9A6, CHST7, ZNF33B, ANKRD6, SIK3, MANEA, PXT1, BTN2A2, KEAP1,
MOB3A, MAPKAPK5, DTD2, TPGS2, PNPLA4, ZNF20, ZNF627, PAAF1, IPO5, HSPB6, MMD2, PIK3CA, SNAI1, SGCD, ALPL, SETD6, USP47, RNF145, ADAP2, FCGR3B, ADGRL1, EGLN3, PPP6R3, WNT6, AVPR1A,
EPB41L1, C6orf120, SEMA4D, ANKRD16, MMUT, FANCA, TRPM8, FCRLA, LAMP3, MFAP5, MYCL, ATG16L1, DUSP10, HHIPL1, SIM1, PGC, RCOR1, SLC25A16, CHDH, GRIA4, ACE2, WARS2, STK38, NGDN, C2orf68,
ZNF33A, TCF3, ATMIN, DYDC2, SLC31A2, UBAP2, CLRN3, ZMAT4, HES2, MAP3K21, KLHDC7A, EPPK1, LEP, HCRTR1, UQCC3, NKD1, THAP6, POLR2D, AK2, CENPE, RAB5IF, EXO1, RTN1, UST, BTF3L4,
PKHD1, ARF6, INO80C, CRHR2, CCDC14, SP1, LYRM7, KRTCAP3, ESM1, SLC17A4, ANKS4B, STXBP4, ZNF426, STUM, BTBD7, ARNT, ZSCAN16, TGIF2-RAB5IF, TMEM26, DNAJB9, SNN, ADAMTSL1, TRIM29, TRIM25, SSX2IP,
PTPN7, TXNL4B, PLEKHH1, GABRA1, DTWD2, SOCS2, PCYT2, RAB42, RNF150, DUSP3, BLTP3B, CLNS1A, BTN2A1, ABCA3, RAI1, KIAA1549, INPP4A, UBXN4, SH3TC2, UPK1B, YBEY, DCX, BEAN1, EEIG1, BEST1,
RD3, PADI1, VCAM1, EDEM3, BIRC2, ADGRF2P, CD2, SVIL, C3orf52, TRIM11, ZFP36L2, KMT2A, SLC30A2, UAP1, UBR2, PPP1R12B, STAG3L1, VPS26B, FBXO4, HEPN1, SNX1, FAM229B, ALDH1L2, NLRP1, TGOLN2,
UPP2, DNAAF2, MAZ, WDR31, WSCD1, HOOK2, CHORDC1, ZFAND2B, RB1, DEFB107A, SMAD2, DEFB107B, ZNF763, SFT2D2, ZPLD1, ZFYVE28, CTDSPL2, CXCL13, RRM2B, TMEM218, FAM171B, TCAIM, LOC100289561, JADE3, ZNF197,
TCEAL7, JRK, TWIST1, RETREG1, ARHGEF35, USP54, GLMP, MOCS1, ADAMTS5, DEK, MBTD1, FAM222A, HINT2, PCDHA9, CHID1, ITSN2, CYS1, TLR5, GOLGA6L9, TMEM117, SCPEP1, PDE3B, C16orf82, MAP7D3, SCAF1,
UBA52, ARSA, GPR65, GATAD2B, OSTC, CLYBL, C8orf44, MRPL52, PTP4A1

Gene list: hsa-miR-525-5p
Link: http://www.targetscan.org/cgi-bin/targetscan/vert_70/targetscan.cgi?mirg=hsa-miR-525-5p
